# CAB39L

Organism: Homo sapiens
Source: miEAA, miRTarBase mature

microRNAs (6):
hsa-miR-155-5p hsa-miR-27b-3p hsa-miR-10a-5p hsa-miR-26b-5p hsa-miR-27a-3p hsa-miR-192-5p
